microRNA set: WTAP
Species: Homo sapiens
Database: miEAA, NPInter mature

microRNAs (128):
hsa-miR-19b-1-5p, hsa-miR-145-3p, hsa-miR-1258, hsa-miR-548b-3p, hsa-miR-4328, hsa-miR-155-3p, hsa-miR-378a-3p, hsa-miR-33b-3p, hsa-miR-559, hsa-miR-7-2-3p, hsa-miR-130a-3p, hsa-miR-340-3p, hsa-miR-378c, hsa-miR-449a, hsa-miR-548l, hsa-miR-4311, hsa-miR-513a-3p, hsa-miR-186-3p, hsa-miR-548w, hsa-miR-545-3p, hsa-miR-3163, hsa-miR-548p, hsa-miR-203a-3p, hsa-miR-543, hsa-miR-1257,
hsa-miR-422a, hsa-miR-4277, hsa-miR-635, hsa-miR-622, hsa-miR-1208, hsa-miR-181c-3p, hsa-miR-26b-3p, hsa-miR-449b-3p, hsa-miR-542-3p, hsa-miR-381-3p, hsa-miR-3121-3p, hsa-miR-511-5p, hsa-miR-323a-3p, hsa-miR-27a-3p, hsa-miR-199a-3p, hsa-miR-1248, hsa-miR-382-3p, hsa-miR-127-3p, hsa-miR-548c-3p, hsa-miR-374a-3p, hsa-miR-520d-3p, hsa-miR-921, hsa-miR-362-3p, hsa-miR-216b-5p, hsa-miR-579-3p,
hsa-miR-1297, hsa-miR-516b-3p, hsa-miR-181b-5p, hsa-miR-3186-3p, hsa-miR-1299, hsa-miR-3158-3p, hsa-miR-27b-3p, hsa-miR-205-3p, hsa-miR-548i, hsa-miR-3180-3p, hsa-miR-22-3p, hsa-miR-454-3p, hsa-miR-20a-3p, hsa-miR-548x-3p, hsa-miR-3065-3p, hsa-miR-199b-3p, hsa-miR-1228-3p, hsa-miR-1-3p, hsa-miR-300, hsa-miR-506-3p, hsa-miR-378b, hsa-miR-206, hsa-miR-3133, hsa-miR-520h, hsa-miR-33a-3p,
hsa-miR-19a-3p, hsa-miR-889-3p, hsa-miR-613, hsa-miR-627-5p, hsa-miR-585-3p, hsa-miR-501-3p, hsa-miR-570-3p, hsa-miR-607, hsa-miR-196a-3p, hsa-miR-518c-3p, hsa-miR-23a-3p, hsa-miR-144-3p, hsa-miR-548d-3p, hsa-miR-299-3p, hsa-miR-524-3p, hsa-miR-500b-5p, hsa-miR-651-5p, hsa-miR-504-5p, hsa-miR-3174, hsa-miR-1305, hsa-miR-4253, hsa-miR-548g-3p, hsa-miR-520g-3p, hsa-miR-374b-3p, hsa-miR-4262,
hsa-miR-3138, hsa-miR-758-3p, hsa-miR-586, hsa-miR-34a-3p, hsa-miR-491-3p, hsa-miR-412-3p, hsa-miR-124-3p, hsa-miR-548n, hsa-miR-3147, hsa-miR-298, hsa-miR-1323, hsa-miR-548h-5p, hsa-miR-4307, hsa-miR-424-3p, hsa-miR-548a-5p, hsa-miR-4269, hsa-miR-548j-5p, hsa-miR-3148, hsa-miR-335-3p, hsa-miR-409-3p, hsa-miR-410-3p, hsa-miR-548o-3p, hsa-miR-495-3p, hsa-miR-7-1-3p, hsa-miR-1911-3p,
hsa-miR-181a-3p, hsa-miR-181d-5p, hsa-miR-23b-3p
